# Golgi to plasma membrane transport

Organism: Saccharomyces cerevisiae S288C
Source: Gene Ontology annotations
Aspect: biological process
Evidence codes: IBA biological aspect of ancestor; IEA electronic annotation; IGI genetic interaction; IMP mutant phenotype; IPI physical interaction; NAS non-traceable author statement; TAS traceable author statement

The directed movement of substances from the Golgi to the plasma membrane in transport vesicles that move from the trans-Golgi network to the plasma membrane. Golgi to plasma membrane transport precedes exocytosis.

Genes annotated directly (23):
- ARF1 (Arf family GTPase ARF1): involved in, IGI with BCH2 PMID:16498409; IGI with CHS6 PMID:16498409; IPI with BCH2 PMID:16498409; IPI with CHS6 PMID:16498409
- BCH1 (exomer complex subunit): involved in, IGI with BUD7 PMID:16498409; NAS PMID:17000877; IBA; IEA
- BCH2 (Bch2p): involved in, IGI with ARF1 PMID:16498409; NAS PMID:17000877; IBA; IEA
- BUD7 (exomer complex subunit): involved in, IGI with BCH1 PMID:16498409; NAS PMID:17000877; IBA; IEA
- CHS5 (Chs5p): involved in, IMP PMID:11879634; IGI with ARF1 PMID:16498409; IMP PMID:16498409; NAS PMID:17000877; 1 more
- CHS6 (Chs6p): involved in, IMP PMID:11879634; IGI with ARF1 PMID:16498409; NAS PMID:17000877; IMP PMID:9614194; 2 more
- CSR1 (Csr1p): involved in, IGI with GCS1 PMID:16126894
- EXO70 (GTP-Rho binding exocyst subunit EXO70): involved in, IMP PMID:17339375
- EXO84 (exocyst subunit EXO84): involved in, IMP PMID:10438536; IMP PMID:15788396; IBA
- SEC10 (exocyst subunit SEC10): involved in, IGI with SEC7 PMID:7026045; IMP PMID:7026045
- SEC15 (Rab GTPase-binding exocyst subunit SEC15): involved in, IGI with SEC7 PMID:7026045; IMP PMID:7026045; IEA
- SEC3 (GTP-Rho binding exocyst subunit SEC3): involved in, IGI with SEC7 PMID:7026045; IMP PMID:7026045; IBA
- SEC4 (Rab family GTPase SEC4): involved in, IMP PMID:9017592
- SEC5 (exocyst subunit SEC5): involved in, IGI with SEC7 PMID:7026045; IMP PMID:7026045
- SEC6 (SNARE-binding exocyst subunit SEC6): involved in, IGI with SEC7 PMID:7026045; IMP PMID:7026045
- SEC8 (exocyst subunit SEC8): involved in, IGI with SEC7 PMID:7026045; IMP PMID:7026045; IEA
- SEC9 (Sec9p): involved in, NAS PMID:7954793
- SNC1 (SNAP receptor SNC1): involved in, NAS PMID:7954793; IMP PMID:8374953; IEA
- SNC2 (SNAP receptor SNC2): involved in, NAS PMID:7954793; IMP PMID:8374953; IEA
- SRO7 (Rab GTPase-binding protein SRO7): involved in, IMP PMID:10402465; IBA; IEA
- SRO77 (putative Rab GTPase-binding protein SRO77): involved in, IGI with SEC3 PMID:10402465; IPI with SRO7 PMID:10402465; IBA; IEA
- SSO1 (syntaxin): involved in, NAS PMID:7954793
- SSO2 (syntaxin): involved in, TAS PMID:10047442; NAS PMID:7954793

Complexes and other annotated entities (5):
- Exomer complex: involved in, NAS PMID:17000877
- Vesicular SNARE complex SSO1-SEC9-SNC1: involved in, NAS PMID:7954793
- Vesicular SNARE complex SSO1-SEC9-SNC2: involved in, NAS PMID:7954793
- Vesicular SNARE complex SSO2-SEC9-SNC1: involved in, NAS PMID:7954793
- Vesicular SNARE complex SSO2-SEC9-SNC2: involved in, NAS PMID:7954793

Further genes annotated to more specific terms (11):
ARL1, ARL3, COF1, GCS1, IMH1, PDR17, SEC14, SEC18, SFH5, SYS1, VPS74

Identifier: GO:0006893
Synonyms: Golgi to plasma membrane vesicle-mediated transport
Parent terms: is a post-Golgi vesicle-mediated transport; is a vesicle-mediated transport to the plasma membrane
Child terms with annotated genes: Golgi to plasma membrane protein transport (12)
